# spondylometaphyseal dysplasia Kozlowski type

Organism: Danio rerio
Source: Alliance of Genome Resources disease annotations
Evidence codes: IEA electronic annotation

A spondylometaphyseal dysplasia characterized by vetebral platyspondyly and overfaced pedicles, scoliosis, and mild metaphyseal abnormalities in the pelvis that has material basis in heterozygous mutation in the TRPV4 gene on chromosome 12q24.11.

Associated genes (1):
- trpv4 (transient receptor potential cation channel, subfamily V, member 4): implicated via orthology, IEA based on TRPV4 (Hsa)

Identifier: DOID:0111554
Synonyms: dysmorphism arthrogryposis skeletal maturation advanced; Jequier-Kozlowski syndrome; skeletal dysplasia Jequier-Kozlowski type; SMDK; SMD, Kozlowski Type
Parent terms: is a autosomal dominant disease; is a spondylometaphyseal dysplasia
